# normal pressure hydrocephalus 1

Organism: Xenopus laevis
Source: Alliance of Genome Resources disease annotations
Evidence codes: IEA electronic annotation

A normal pressure hydrocephalus that has material basis in heterozygous mutation in the CFAP43 gene on chromosome 10q25.

Associated genes (1):
- cfap43.L (cilia and flagella associated protein 43 L homeolog): implicated via orthology, IEA based on CFAP43 (Hsa)

Identifier: DOID:0070687
Synonyms: HYDNP1
Parent terms: is a autosomal dominant disease; is a normal pressure hydrocephalus
